# X-linked intellectual disability, Hedera type

Organism: Homo sapiens
Source: Orphanet rare diseases and associated genes

X-linked intellectual disability, Hedera type is a rare X-linked intellectual disability syndrome characterized by an onset in infancy of delayed motor and speech milestones, generalized tonic-clonic seizures and drop attacks, and mild to moderate intellectual disability. Additional, less common manifestations include scoliosis, ataxia (resulting in progressive gait disturbance), and bilateral pes planovalgus. Physical appearance is normal with no dysmorphic features reported.

Associated genes (1):
- ATP6AP2 (ATPase H+ transporting accessory protein 2): disease-causing germline mutation(s), PMID:15746149

Identifier: ORPHA:93952
Parent terms: is a X-linked intellectual disability-epilepsy syndrome
